Organism: Homo sapiens
Source: Enrichr library Enrichr Submissions TF-Gene Coocurrence
Set type: genes that most often occur with a transcription factor in gene lists submitted by users
Resource: http://amp.pharm.mssm.edu/Enrichr

Genes (299):
HUWE1, MDC1, SVIL, PRG2, MAP4, POLR2A, LMO7, DPYSL2, JUP, ATP2B4, MKI67, SPEN, RPTOR, MYBBP1A, CHD6, SMG1, RBM39, KAT6A, EDC4, TBL1XR1, EHMT1, PER1, BCL9L, AMBRA1, HNRNPA1,
DNMT1, NUP98, YTHDC1, NLRP6, PLCG1, CHEK2, MRTFA, ZFP36L2, ACIN1, POGZ, MDN1, SETD2, KDM2B, EHMT2, HNRNPH1, MBD1, VSIG2, ZNF292, SMARCA2, ADNP, CLIP1, PALLD, IQGAP1, BAZ2B, TMPO,
MACF1, SFPQ, RREB1, CHD7, BAZ2A, TNRC6C, MYO18A, VCL, TCOF1, SMARCC1, EP400, ARID1A, LENG8, CDK12, GTF3C2, FOXO1, UBR4, PLEC, NCOA3, USP36, IRF2BP2, GIGYF2, TXNIP, FEM1C, DST,
AKAP13, SIN3A, RPRD2, LRIG1, GPI, EP300, ADAR, BPTF, DDOST, NOP2, PHF12, MYO9B, SEC16A, ZFP36L1, AHCTF1, DDX17, PRRC2A, ZC3H11A, EIF4G1, LUC7L, MAP3K1, AFDN, MED13, ATXN2, HOOK2,
LDLR, KDM2A, ZMIZ1, MYC, THRAP3, NUP153, KDM4B, PPRC1, EGR1, NFAT5, HHAT, IVNS1ABP, NUP210, ARID1B, ITPR1, KMT2A, PCNT, PXDN, TLE3, FGFR1, POLR1B, ZNF318, VEGFA, ANKRD11, DDIT4,
CIC, POLR1G, PCM1, JUN, SMARCA4, MATR3, NUP214, PIGU, ASXL1, ATF7IP, MGA, PRDM2, HNRNPC, SRCAP, FOXP1, ARHGEF2, FUS, HTT, DUSP1, PRNP, TRIP12, ILF3, CCNL1, MED13L, CELSR1,
SRRM1, ITPR3, HERC1, BAZ1B, CHD8, ITGA6, DOT1L, LMNB1, MAP4K4, DHX15, KHSRP, EPC1, NAV2, KIF1B, HSPA8, NCOA2, DIDO1, BRD2, NIPBL, NUCLEOLIN, DDR2, ATRX, CHD4, SETD5, SLTM,
ATXN2L, ZMYND8, MYCBP2, RBM26, DNPEP, PNISR, DHX8, AFF4, RERE, TCF3, HCFC1, CHD2, NCOR2, NCOR1, DLC1, MEF2D, AURKB, CTDSP2, HOOK1, MDM4, PITRM1, GGA3, TRIM28, FLNA, AHNAK,
RBBP6, CHD1, ZFHX3, PRRC2B, SMARCC2, KLF6, CREBBP, RRP12, WSB1, KLC1, JMJD1C, VIM, SMAD3, CAD, PUM1, RBM5, PIK3R1, FANCA, TRIO, PKN1, BRCA1, IRS2, KMT2C, SIK3, GIGYF1,
SETD1A, PTK2, JARID2, MRPS7, DHX9, MTMR3, CCNL2, ABLIM1, SLC38A2, BTG2, WNK1, NUMA1, GSE1, MYH9, FNDC3B, SRRM2, SYNE2, LCOR, CDKN1A, GPATCH8, KAT6B, MLXIP, SF3B1, FNBP4, GTPBP4,
ACTN1, TRAF3, FOXK1, CHD9, FLNB, SRSF7, RBM33, ABCA1, NOP56, LMNA, NASP, BRPF1, LRRFIP1, SF1, NAV1, SGK1, PDCD11, PRRC2C, NEDD4L, KMT2B, BIRC6, CCNT2, DYNC1H1, KDM6B, PDPK1,
PTBP1, NKTR, BCLAF1, HNRNPU, TOP2A, KDM5B, EPRS1, AKAP12, PRKCSH, SON, PBRM1, PIEZO1, NOL6, KDM3A, MELTF, TRRAP, ARID5B, COLEC11, HSP90AB1, MED12, BHLHE40, OGT, CHD3, MPRIP

Gene list: NFRKB
